MULTIPLE SYSTEM ATROPHY (PATHOLOGICALLY CONFIRMED)
Homo sapiens, Enrichr library GWAS Catalog 2025

Set type: genes mapped to variants associated with a trait
Resource: https://www.ebi.ac.uk/gwas

Genes (14):
ANKFN1, ARHGAP44, ARID1B, ASCC3, ASXL3, DDX18, ENY2, FOXN3, LMO7, NDE1, NKX2-6, RASGRP3, RIMS2, TENM2
